Organism: Homo sapiens
Source: Gene Ontology annotations
Aspect: biological process
Evidence codes: IBA biological aspect of ancestor

Genes annotated directly (1):
- GART (phosphoribosylglycinamide formyltransferase, phosphoribosylglycinamide synthetase, phosphoribosylaminoimidazole synthetase): involved in, IBA

Further genes annotated to more specific terms (1):
APRT

GO term: adenine biosynthetic process
The chemical reactions and pathways resulting in the formation of adenine, 6-aminopurine, one of the five main bases found in nucleic acids and a component of numerous important derivatives of its corresponding ribonucleoside, adenosine.
Identifier: GO:0046084
Synonyms: adenine anabolism; adenine biosynthesis; adenine formation; adenine synthesis
Parent terms: is a purine nucleobase biosynthetic process; is a adenine metabolic process
Child terms with annotated genes: adenine salvage (1)
